Mitochondrial cardiomyopathy
Homo sapiens, DisGeNET, all sources

UMLS: C3532239
Class: Disease or Syndrome

Score 0.3 or more (1):
- QRSL1 (glutaminyl-tRNA amidotransferase subunit QRSL1)

Score 0.1 to 0.3 (2):
- GATB (glutamyl-tRNA amidotransferase subunit B)
- GATC (glutamyl-tRNA amidotransferase subunit C)

Score below 0.1, mostly text-mined (20):
- TFAM (transcription factor A, mitochondrial)
- AARS2 (alanyl-tRNA synthetase 2, mitochondrial)
- ASIP (agouti signaling protein)
- ASPA (aspartoacylase)
- C3 (complement C3)
- MT-ATP6 (mitochondrially encoded ATP synthase 6)
- MT-ND5 (mitochondrially encoded NADH dehydrogenase 5)
- MT-TI (mitochondrially encoded tRNA isoleucine)
- OPA1 (OPA1 mitochondrial dynamin like GTPase)
- ROS1 (ROS proto-oncogene 1, receptor tyrosine kinase)
- TUFM (Tu translation elongation factor, mitochondrial)
- CLPP (caseinolytic mitochondrial matrix peptidase proteolytic subunit)
- ATG5 (autophagy related 5)
- MRPL3 (mitochondrial ribosomal protein L3)
- A1CF (APOBEC1 complementation factor)
- DARS2 (aspartyl-tRNA synthetase 2, mitochondrial)
- VARS2 (valyl-tRNA synthetase 2, mitochondrial)
- ROPN1L (rhophilin associated tail protein 1 like)
- ASPM (assembly factor for spindle microtubules)
- COA5 (cytochrome c oxidase assembly factor 5)
